Disease: cutaneous porphyria
Species: Mus musculus
Database: Rat Genome Database disease ontology annotations
Description: An autosomal recessive porphyria that is due to a deficiency of UROPORPHYRINOGEN III SYNTHASE in the BONE MARROW; also known as congenital erythropoietic porphyria. This disease is characterized by SPLENOMEGALY; ANEMIA; photosensitivity; cutaneous lesions; accumulation of hydroxymethylbilane; and increased excretion of UROPORPHYRINS and COPROPORPHYRINS.
Identifier: DOID:13271
Synonyms: CEP; congenital erythropoietic porphyria; deficiency of uroporphyrinogen III synthase; Erythropoietic Porphyrias; Gunther's Disease; Gunther Disease
Parent terms: is a porphyria; is a Genetic Skin Diseases
Evidence codes: IAGP association of genotype and phenotype; ISO sequence orthology

Genes annotated directly (4):
- Fech (ferrochelatase): ISO PMID:1184741; ISO PMID:8601739
- Alas2 (aminolevulinic acid synthase 2, erythroid): severity, ISO PMID:21653323
- Uros (uroporphyrinogen III synthase): IAGP from MouseDO; ISO from CTD; ISO from OMIM; 2 more | susceptibility, IAGP PMID:30454868
- Gata1 (GATA binding protein 1): ISO from ClinVar PMID:11809723
